Organism: Candida parapsilosis CDC317
Source: Gene Ontology annotations
Aspect: biological process
Evidence codes: IEA electronic annotation

Genes annotated directly (1):
- SPO11 (Spo11p): acts upstream of or within, IEA

GO term: homologous chromosome orientation in meiotic metaphase I
The cell cycle process in which the sister centromeres and kinetochores of one chromosome are fused and orientated so the chromosomes attach to microtubules that emanate from the same spindle pole. This process ensures that homologous l chromosomes are segregated at anaphase of meiosis I.
Identifier: GO:0031619
Parent terms: is a chromosome localization; part of meiotic metaphase I homologous chromosome alignment
